sulfate:chloride antiporter activity
Mus musculus, Gene Ontology annotations

Enables the transfer of a solute or solutes from one side of a membrane to the other according to the reaction: chloride(in) + sulfate(out) = chloride(out) + sulfate(in).

Identifier: GO:0160044
Parent terms: is a solute:inorganic anion antiporter activity; is a secondary active sulfate transmembrane transporter activity; is a chloride transmembrane transporter activity
Aspect: molecular function
Evidence codes: IEA electronic annotation; ISO sequence orthology; ISS sequence or structural similarity

Genes annotated directly (1):
- Slc26a8 (solute carrier family 26, member 8): enables, ISS; IEA; ISO
